# regulation of translation

Organism: Saccharomyces cerevisiae S288C
Source: Gene Ontology annotations
Aspect: biological process
Evidence codes: IBA biological aspect of ancestor; IDA direct assay; IEA electronic annotation; IGI genetic interaction; IMP mutant phenotype; IPI physical interaction; NAS non-traceable author statement

Any process that modulates the frequency, rate or extent of the chemical reactions and pathways resulting in the formation of proteins by the translation of mRNA or circRNA.

Genes annotated directly (22):
- ELP2 (Elongator subunit ELP2): involved in, NAS PMID:27974378
- MTQ2 (S-adenosylmethionine-dependent methyltransferase): involved in, IDA PMID:15509572; IDA PMID:16321977
- IKI3 (Elongator subunit IKI3): involved in, NAS PMID:27974378
- PPH22 (phosphoprotein phosphatase 2A catalytic subunit PPH22): involved in, IPI with TAP42 PMID:10329624; IEA
- PBP1 (Pbp1p): involved in, NAS PMID:15082763
- SLF1 (Slf1p): involved in, IMP PMID:10564276
- MKT1 (Mkt1p): involved in, NAS PMID:15082763
- TPD3 (protein phosphatase 2A structural subunit TPD3): involved in, IMP PMID:10329624
- AEP1 (Aep1p): involved in, IMP PMID:21454598; IEA
- ELP4 (Elongator subunit ELP4): involved in, NAS PMID:27974378
- ELP6 (Elongator subunit ELP6): involved in, NAS PMID:27974378
- MIP6 (Mip6p): involved in, IGI with PES4 (part of sporulation; has input SSP2) PMID:28193845; IGI with PES4 (part of sporulation; has input SPS4) PMID:28193845; IEA
- BSC5 (Bsc5p): involved in, IMP PMID:38534408
- SRO9 (Sro9p): involved in, IMP PMID:10564276
- ELP3 (Elongator subunit ELP3): involved in, NAS PMID:27974378
- ATP22 (Atp22p): involved in, IEA
- EFM4 (Efm4p): involved in, IMP PMID:38199565
- PES4 (Pes4p): involved in, IGI with MIP6 (part of sporulation; has input SSP2) PMID:28193845; IGI with MIP6 (part of sporulation; has input SPS4) PMID:28193845; IEA
- YOR302W (uncharacterized protein): involved in, IDA PMID:10608810
- PPH21 (phosphoprotein phosphatase 2A catalytic subunit PPH21): involved in, IPI with TAP42 PMID:10329624; IEA
- IKI1 (Elongator subunit IKI1): involved in, NAS PMID:27974378
- SLH1 (RNA helicase): involved in, IMP PMID:10922069; IMP PMID:11438647

Genes annotated directly: involved in, IBA (5):
GCN1, HPM1, MRPL1, PUF6, YML6

Complexes and other annotated entities (6):
- 37S mitochondrial small ribosomal subunit: involved in, IEA
- 40S cytosolic small ribosomal subunit: involved in, IEA
- 54S mitochondrial large ribosomal subunit: involved in, IEA
- 60S cytosolic large ribosomal subunit: involved in, IEA
- Elongator holoenzyme complex: involved in, NAS PMID:27974378
- MKT1-PBP1 translation regulation complex: involved in, NAS PMID:15082763

Further genes annotated to more specific terms (166):
AAT2, ASC1, CAF20, CAM1, CBP3, CBP6, CBS1, CBS2, CDC33, CDC39, CLU1, COA3, COX14, CTH1, CTK1, CTK2, CTK3, DBP1, DED1, DHH1, DOM34, DPC29, EAP1, EBS1, ECM32,
EDC1, EDC2, EFB1, EFM2, EFT1, EFT2, FUN12, GCD1, GCD11, GCD2, GCD6, GCD7, GCN2, GCN20, GCN3, GIS2, GLE1, GUF1, HBS1, HOS2, HSF1, IRC3, ITT1, KSP1, LOC1,
LSO2, MBA1, MDG1, MDM38, MPT5, MRPL23, MRX10, MRX4, MSS51, MTQ1, NAM7, NEW1, NPL3, NST1, OAZ1, PAB1, PAT1, PET111, PET122, PET309, PET494, PET54, PFK2, PSK2, PUF3,
PUF4, RIM4, RKM5, RMT2, RPB4, RPB7, RPL16A, RPL16B, RPL5, RPS2, RPS25A, RPS25B, RPS30A, RPS30B, RPS9B, SBP1, SCD6, SFM1, SKP1, SMY2, SNF1, SOV1, SSC1, SSD1, STM1,
SUF16, SUF17, SUF20, SUF23, SUP51, SYH1, tH(GUG)Q, TIF1, TIF2, TIF4631, TIF4632, TIF5, TIS11, tL(UAA)Q, TMA108, TPA1, TPK2, TPK3, TRL1, TRM9, TUB4, UPF3, WHI3, YDL177C, YGR054W,
YIH1, YNCA0006C, YNCB0001W, YNCB0005C, YNCB0006W, YNCB0012W, YNCD0001W, YNCD0006W, YNCD0008W, YNCD0019C, YNCD0020W, YNCE0004C, YNCE0005W, YNCE0013W, YNCE0021C, YNCF0008C, YNCG0003C, YNCG0011W, YNCG0025C, YNCG0027W, YNCG0039W, YNCG0043C, YNCG0046W, YNCH0001W, YNCH0004C,
YNCJ0017C, YNCJ0023C, YNCK0004W, YNCK0012C, YNCL0002C, YNCL0049C, YNCM0007C, YNCM0009C, YNCM0020W, YNCN0020C, YNCO0004C, YNCP0009W, YNCP0016W, YNCP0023W, YPR096C, YTA6

Identifier: GO:0006417
Synonyms: regulation of protein anabolism; regulation of protein biosynthesis; regulation of protein formation; regulation of protein synthesis
Parent terms: is a post-transcriptional regulation of gene expression; is a regulation of protein metabolic process
Regulates: regulates translation
Child terms with annotated genes: regulation of translational initiation (35); regulation of translational elongation (10); regulation of translational termination (9); translational readthrough (5); negative regulation of translation (85); regulation of translation in response to stress (56); positive regulation of translation (58); regulation of mitochondrial translation (20); regulation of cytoplasmic translation (21)
